Organism: Homo sapiens
Source: ScType database
Tissue: Spleen

Expressed markers (15):
CTC-535M15.2, KBTBD11-OT1, ADRA1B, NPY5R, AC105053.3, CARMN, ENPP7P4, AC023481.1, NPM1P10, KLHL29, TPH2, CADPS, SCTR, RP11-388K12.1, KCNIP1-OT1

Cell type: Stromal cells, Spleen
